Gene list: slc1a2
Organism: Homo sapiens
Source: Harmonizome dataset GeneRIF Biological Term Annotations
Set type: biological term
Association: gene-biological term associations from literature-supported statements describing functions of genes
Measurement: association by literature curation
solute carrier family 1 (glial high affinity glutamate transporter), member 2. This gene encodes a member of a family of solute transporter proteins. The membrane-bound protein is the principal transporter that clears the excitatory neurotransmitter glutamate from the extracellular space at synapses in the central nervous system. Glutamate clearance is necessary for proper synaptic activation and to prevent neuronal damage from excessive activation of glutamate receptors. Mutations in and decreased expression of this protein are associated with amyotrophic lateral sclerosis. Alternatively spliced transcript variants of this gene have been identified. [provided by RefSeq, Sep 2010] (NCBI Entrez Gene Database, 6506)

Genes (3):
- CD44 (CD44 molecule (IN blood group))
- SLC1A3 (solute carrier family 1 member 3)
- SLC1A2 (solute carrier family 1 member 2)
